Compound: dopamine
Organism: Rattus norvegicus
Source: DrugCentral

Targets (25):
- Adcy1 (adenylate cyclase 1): pEC50 5.46; enzyme
- Adcy2 (adenylate cyclase 2): pEC50 5.46; enzyme
- Adcy3 (adenylate cyclase 3): pEC50 5.46; enzyme
- Adcy4 (adenylate cyclase 4): pEC50 5.46; enzyme
- Adcy5 (adenylate cyclase 5): pEC50 5.46; enzyme
- Adcy6 (adenylate cyclase 6): pEC50 5.46; enzyme
- Adcy8 (adenylate cyclase 8): pEC50 5.46; enzyme
- Adora2b (adenosine A2B receptor): pKi 6.01; gpcr
- Adra1a (adrenoceptor alpha 1A): pKi 4.85; gpcr
- Adra1b (adrenoceptor alpha 1B): pKi 4.85; gpcr
- Adra1d (adrenoceptor alpha 1D): pKi 4.85; gpcr
- Adra2a (adrenoceptor alpha 2A): pKi 7.24; gpcr
- Adra2b (adrenoceptor alpha 2B): pKi 7.24; gpcr
- Adra2c (adrenoceptor alpha 2C): pKi 7.24; gpcr
- Adrb1 (adrenoceptor beta 1): pKi 5; gpcr
- Drd1 (dopamine receptor D1): pKi 6.82; gpcr
- Drd2 (dopamine receptor D2): pKi 8.35; gpcr
- Drd3 (dopamine receptor D3): pKi 7.96; gpcr
- Drd4 (dopamine receptor D4): pEC50 8.62; gpcr
- Drd5 (dopamine receptor D5): pIC50 5.27; gpcr
- Oprd1 (opioid receptor, delta 1): pIC50 5.52; gpcr
- Oprk1 (opioid receptor, kappa 1): pIC50 5.52; gpcr
- Oprm1 (opioid receptor, mu 1): pIC50 5.52; gpcr
- Sigmar1 (sigma non-opioid intracellular receptor 1): pIC50 5.52; gpcr
- Slc6a3 (solute carrier family 6 member 3): pIC50 6.7; transporter
